oxygen-dependent protoporphyrinogen oxidase activity (GO:0004729)
Mus musculus, miEAA, GO Annotations indirect mature

microRNAs (1):
mmu-miR-122-5p
